Organism: Candida tropicalis MYA-3404
Source: Gene Ontology annotations
Aspect: biological process
Evidence codes: IEA electronic annotation

Genes annotated directly (1):
- VPS34 (phosphatidylinositol 3-kinase): acts upstream of or within, IEA

GO term: nuclear migration along microtubule
The directed movement of the nucleus along microtubules within the cell, mediated by motor proteins.
Identifier: GO:0030473
Synonyms: microtubule cytoskeleton-dependent nuclear positioning; microtubule cytoskeleton-dependent nucleus positioning; microtubule-dependent nuclear positioning; microtubule-dependent nucleus positioning; microtubule-mediated nuclear migration; nuclear migration, microtubule-mediated
Parent terms: is a nuclear migration; is a organelle transport along microtubule
